prostaglandin transport
Xenopus tropicalis, Gene Ontology annotations

The directed movement of prostaglandins into, out of or within a cell, or between cells, by means of some agent such as a transporter or pore.

Identifier: GO:0015732
Parent terms: is a fatty acid transport; is a icosanoid transport
Aspect: biological process
Evidence codes: IBA biological aspect of ancestor

Genes annotated directly (2):
- slco2a1 (solute carrier organic anion transporter family member 2A1): involved in, IBA
- slco3a1 (solute carrier organic anion transporter family member 3A1): involved in, IBA
